Organism: Homo sapiens
Source: Probes & Drugs

Targets (4):
- AVPR1A (arginine vasopressin receptor 1A): biochemical pActivity 5.36
- AVPR1B (arginine vasopressin receptor 1B): cellular pActivity 9.1
- AVPR2 (arginine vasopressin receptor 2): biochemical pActivity 6.35
- OXTR (oxytocin receptor): biochemical pActivity 6.35; cellular pActivity 6.37

Compound: D[Cha4,Dab8]VP
